ZBTB14 (Homo sapiens): relations recorded in MSigDB transcription factor motif sets

ZBTB14 controls expression of ABCA2; ABCC8; ABLIM3; ADGRL2; ADM; ADO; ADRA2C; AEBP2; AFG3L1P; AJUBA; AKT2; ALX4; ANAPC13; ANKRD13A; ANKRD35; ANKS1A; APBB1; APH1A; ARHGAP44; ARHGEF12; ARHGEF7; ARID4A; ASIC1; ATP10A; ATP13A1.
ZBTB14 controls expression of B4GALT2; BABAM2; BAHD1; BCL2L1; BCL7A; BCL7C; BHLHE40; BMI1; BNIP2; BRSK2; BTRC; C11orf68; C1orf21; C8orf82; CA10; CA7; CACNA1A; CACNG7; CALM1; CAP1; CBX2; CBX6; CCNE1; CDC42BPB; CDK2AP1.
ZBTB14 controls expression of CDK5; CDK9; CDKN2C; CDON; CELF4; CENPBD1P; CEP63; CIDEB; CLDN11; CLOCK; CMPK1; COL11A2; CORO1C; CPNE1; CPSF7; CREBZF; CRTAC1; CRY1; CTCF; CUL5; CYP26A1; CYRIB; DCLK1; DDAH1; DDIT3.
ZBTB14 controls expression of DDX1; DDX23; DENND6A; DGKZ; DIAPH1; DLL4; DLST; DLX5; DNAJC22; DNM2; DPEP3; DRAP1; DSCAML1; DST; EBAG9; EFNA4; EFNB2; EFS; EIF3A; EIF4A1; ELAVL1; ELAVL3; EN1; ENHO; EPB41L4B.
ZBTB14 controls expression of EPC1; ETF1; FAF1; FAM13C; FAP; FBXL19; FGF12; FGF13; FGFR3; FKBP2; FLI1; FLT4; FMR1; FOSL1; FOXA2; FOXD3; FRAT1; FUT8; FXR2; GABRA3; GADD45B; GAP43; GCLC; GEN1; GFER.
ZBTB14 controls expression of GFRA1; GJB6; GNB1; GNRHR2; GON4L; GPHN; GPRC5C; GRHL2; GRIK3; GRIN2B; GRIN3A; H1-10; HCN4; HEXIM2; HHIP; HIF1A; HIPK1; HNRNPD; HNRNPUL1; HOMER3; HOOK2; HPCA; HR; HS2ST1; HS3ST3B1.
ZBTB14 controls expression of HS6ST3; HSD11B1L; HTATSF1; IGF2BP1; IGF2BP3; IL10; ILK; INSM1; IRX5; ITGA3; ITPKA; ITPR3; JADE2; JUNB; JUP; KCNAB3; KCNC1; KCND3; KCNH4; KCNH5; KCTD12; KCTD15; KCTD4; KDM1A; KDM2A.
ZBTB14 controls expression of KIF1B; KIF2C; KIRREL3; KLC2; KLF13; KPNB1; KTN1; LAMP1; LBX1; LGI3; LHX2; LIMD2; LINC02908; LRFN5; LRP8; LRRC41; LSM4; LZTS2; MACROH2A2; MAF; MAGIX; MAP3K3; MAPRE1; MARCKS; MAT2A.
ZBTB14 controls expression of MAX; MAZ; MECP2; MEIS2; METTL16; MEX3B; MICOS13; MLLT6; MMP15; MPZL1; MRPS5; MSI1; MT3; MTHFD2; MTMR3; MTMR4; MYCBP; MYCL; NAT8L; NAV2; NCAPD3; NCAPH2; NCOA2; NCOA5; NCOA6.
ZBTB14 controls expression of NDUFA4; NEURL1; NEUROG1; NF2; NFATC1; NFATC4; NFYC; NGFR; NHS; NIN; NKX2-8; NLGN3; NLK; NR2E1; NR2F2; NR2F6; NR4A1; NRG2; NRXN1; NSF; NTN1; NUDT16L1; NUTF2; NXPH4; NYAP1.
ZBTB14 controls expression of OAZ2; OBI1; OPA3; OTX1; PA2G4; PABPC4; PAK1; PATZ1; PCDHGC3; PCGF5; PCLAF; PDE10A; PDGFB; PEX11B; PGM2L1; PHC2; PHF12; PHF23; PHOX2A; PIANP; PICALM; PITX2; PITX3; PKN2; PLCB1.
ZBTB14 controls expression of PLXNC1; POLE4; POLR3G; PORCN; POU3F1; POU3F3; POU4F1; POU4F3; PPA2; PPIE; PPM1A; PPM1D; PPP1CC; PPP3CA; PRDM16; PRIMA1; PRKAR2A; PRR14; PRR7; PRRG1; PSD; PSMD2; PTBP1; PTGR3; PTPRG.
ZBTB14 controls expression of QRICH1; RAB10; RAB31; RAB35; RALB; RAPGEFL1; RASGEF1A; RASGRF1; RASGRP1; RBBP4; RBKS; RBM10; RBM14; RBM26; RBPMS; RFX4; RGS7; RHBDF1; RHEBL1; RHOG; RLF; RNF10; RNF125; RNF19B; RNF207.
ZBTB14 controls expression of RORA; RPL41; RPS6KA2; RRAGC; RRP8; SALL1; SCAF8; SCRT2; SCUBE2; SDHAF2; SEC14L1; SELENOF; SEMA6A; SEMA7A; SENP1; SENP3; SEZ6; SEZ6L2; SH3BP4; SLC12A5; SLC25A33; SLC26A10P; SLC35C1; SLC4A2; SLC6A7.
ZBTB14 controls expression of SLC9A7; SMARCD1; SMPD3; SMTNL2; SNX17; SORCS3; SORL1; SPAG9; SPEN; SPRED1; SPTSSA; SRCIN1; SREBF2; SSBP4; SSH2; ST3GAL2; ST8SIA2; STARD13; STAT5B; STIM1; STMN1; SUMO2; SV2B; SYNCRIP; SYT12.
ZBTB14 controls expression of SYT7; TAF11; TAL1; TAOK1; TAOK2; TBC1D20; TBX2; TFAP4; TGIF1; THOC1; THRA; TIGD2; TIGD3; TLE3; TLK2; TLX1; TM9SF3; TMEM126B; TMEM132E-DT; TMEM135; TMEM145; TMOD2; TNPO2; TPM1; TPP2.
ZBTB14 controls expression of TRA2B; TRIB2; TRIM33; TRIM8; TRMT9B; TRPM7; TSPAN7; UBALD2; UBE2N; UBE4B; UBTF; UQCRH; USP48; UTP18; VCP; VEGFA; VPS26A; VPS26B; WDR1; WNT1; WNT11; WNT4; WNT5A; XYLT2; YTHDF2.
ZBTB14 controls expression of ZBTB17; ZBTB5; ZBTB7A; ZBTB8OS; ZC3H10; ZDHHC15; ZDHHC5; ZFP91; ZIC2; ZNF232; ZNF362; ZNF410; ZNF521; ZNF646; ZNF668; ZNF703; ZNF804B; ZNRF1.
ZBTB14 has its expression controlled by ATF2; NFIL3; SPI1.